Phenotype: decreased body size
Species: Rattus norvegicus
Database: Rat Genome Database, Mammalian Phenotype annotations
Description: smaller than average body weight, height and/or length of an organism compared to controls
Identifier: MP:0001265
Synonyms: decreased size; reduced body size; reduced size; runt; runted; runting
Parent terms: is a abnormal body size
Child terms with annotated genes: decreased body height (3); decreased body length (5); decreased body weight (57)

Genes whose perturbation gives this phenotype (4):
- Bckdk (branched chain ketoacid dehydrogenase kinase): PMID:27472223
- Csf1 (colony stimulating factor 1): PMID:12074592
- Lpar1 (lysophosphatidic acid receptor 1): PMID:20531371
- Ngly1 (N-glycanase 1): PMID:32259258

Further genes annotated to more specific terms (58):
Abcc8, Adgrl3, Angptl8, Apc, Atp7b, Bdnf, Bmal1, Brca2, Bscl2, Cftr, Clcn6, Cntnap2, Col4a5, Cplx1, Csf1r, Ctns, Cyp27b1, Dmd, Dpp4, Drd1, Dyrk1a, Edaradd, Fah, Fmr1, Galt,
Ghrh, Ghsr, Gla, Gpr162, Hsd11b2, Insr, Kcnj1, Kcnj16, Kcnq1, Lamp2, Lpin1, Mecp2, Myh7b, Nlgn3, Nppa, Nppc, Npy, Nr1i3, Nr4a1, Nrxn1, Pclo, Plod1, Prkdc, Prkg2, Ren,
Tg, Tmem67, Tp53, Trpc6, Ugt1a1, Wfs1, Wwox, Zbtb16
